SUMO2
Homo sapiens, Harmonizome dataset Pathway Commons Protein-Protein Interactions

small ubiquitin-like modifier 2. This gene encodes a protein that is a member of the SUMO (small ubiquitin-like modifier) protein family. It functions in a manner similar to ubiquitin in that it is bound to target proteins as part of a post-translational modification system. However, unlike ubiquitin which targets proteins for degradation, this protein is involved in a variety of cellular processes, such as nuclear transport, transcriptional regulation, apoptosis, and protein stability. It is not active until the last two amino acids of the carboxy-terminus have been cleaved off. Numerous pseudogenes have been reported for this gene. Alternate transcriptional splice variants, encoding different isoforms, have been characterized. [provided by RefSeq, Jul 2008] (NCBI Entrez Gene Database, 6613)

Link: http://www.ncbi.nlm.nih.gov/gene/6613
Set type: interacting protein
Association: protein-protein associations from low-throughput or high-throughput protein-protein interaction data
Measurement: association by data aggregation

Genes (1644):
AARS1, AARSD1, AATF, ABCD1, ABCE1, ABCF1, ABCF2, ABCF3, ABRAXAS1, ACAA2, ACADM, ACADSB, ACAT1, ACAT2, ACBD3, ACBD6, ACIN1, ACLY, ACO2, ACOT7, ACRBP, ACSL1, ACSL3, ACSL4, ACTA2,
ACTB, ACTBL2, ACTC1, ACTG1, ACTN1, ACTN4, ACTR1A, ACTR2, ACTR3, ADAR, ADNP, ADSS2, AFG3L2, AGPS, AHCTF1, AHCY, AHCYL1, AHNAK, AHR, AHSA1, AK2, AKAP3, AKAP4, AKAP8, AKAP8L,
ALAS1, ALDH18A1, ALDH1A3, ALDOA, ALPP, ANAPC4, ANAPC7, ANKRD35, ANP32A, ANP32B, ANP32E, ANXA1, ANXA10, ANXA2, ANXA4, ANXA5, AP1M1, AP2A1, AP2A2, AP2B1, AP3D1, APEX1, APLP2, APOB, AQR,
AR, ARHGAP11A, ARHGDIA, ARHGEF3, ARID1B, ARID3A, ARID4A, ARID4B, ARID5B, ARK2N, ARL13A, ARL2, ARMC6, ARPC1B, ARPC2, ARPC5L, ASCC3, ASH1L, ASPM, ASS1, ATAD2, ATAD5, ATF3, ATF4, ATF6,
ATF6B, ATF7, ATF7IP, ATG16L1, ATG4B, ATG7, ATIC, ATP2A2, ATP5F1A, ATP5F1B, ATP5F1C, ATP6V1A, ATRIP, ATRX, ATXN1, ATXN2, ATXN2L, ATXN7, AURKB, BABAM2, BAD, BASP1, BAZ1A, BAZ1B, BAZ2A,
BBX, BCCIP, BCL11A, BCL7C, BCLAF1, BCOR, BCORL1, BEND3, BHLHE40, BHLHE41, BIN1, BLM, BLMH, BLVRA, BMAL1, BMS1, BNC2, BOP1, BPNT1, BPTF, BRAT1, BRCA1, BRCC3, BRD4, BRD7,
BRD8, BRD9, BRF1, BRMS1L, BRWD1, BSCL2, BSG, BTAF1, BUB3, BUD23, BYSL, C14orf93, CACUL1, CAD, CALR, CAND1, CANX, CAPN1, CAPN2, CAPZA1, CARS1, CASP8AP2, CAV3, CBX1, CBX3,
CBX4, CBX5, CBX8, CCAR1, CCNE2, CCT2, CCT3, CCT4, CCT5, CCT6A, CCT7, CCT8, CDC34, CDC37, CDC5L, CDC73, CDCA2, CDCA8, CDK1, CDK11A, CDK11B, CDK12, CDK20, CDK9, CDKN2A,
CDKN2AIP, CEBPA, CEBPB, CEBPD, CEBPZ, CELF1, CENPB, CENPF, CENPI, CFAP298, CFL1, CFTR, CGNL1, CHAF1A, CHAF1B, CHAMP1, CHD1, CHD1L, CHD2, CHD3, CHD4, CHD7, CHD8, CHD9, CHDH,
CHLSN, CHN2, CHRAC1, CHTF18, CIMAP1A, CKB, CLIC1, CLIC4, CLK3, CLP1, CLSPN, CLTC, CLUH, CMAS, CMTM6, CNTN2, COIL, COLGALT1, COPA, COPB1, COPB2, COPE, COPG1, COPG2, CORO1C,
CORO2A, COX17, COXFA4L2, CPNE1, CPS1, CPSF2, CPT1A, CRABP2, CREB3L2, CRELD1, CRNKL1, CRTC3, CSE1L, CSNK2B, CSTF1, CTBP2, CTCF, CTDP1, CTNNA1, CTNNB1, CTNNBL1, CTNND1, CTPS1, CTPS2, CTSA,
CUL1, CUL3, CUL4A, CUX1, CWC22, CXXC1, CYB5R3, CYC1, CYCS, CYFIP1, DAP3, DAXX, DAZAP1, DBN1, DCAF7, DCD, DCTN1, DCTN4, DCUN1D5, DDB1, DDB2, DDIT3, DDX1, DDX17, DDX18,
DDX20, DDX21, DDX23, DDX24, DDX39A, DDX3X, DDX3Y, DDX41, DDX46, DDX47, DDX5, DDX52, DECR1, DEK, DHCR7, DHFR, DHX15, DHX30, DHX36, DHX38, DHX9, DIAPH3, DIDO1, DIMT1, DIP2B,
DIS3, DLGAP5, DMAP1, DMBT1, DNAAF5, DNAJA1, DNAJC8, DNM1L, DNM2, DNMT1, DNTTIP1, DNTTIP2, DPF2, DPP3, DPP9, DPYSL3, DRG1, DRG2, DSN1, DSTN, DTX3L, DUS3L, DYNC1H1, DYNC1I2, DYNLL1,
ECHS1, ECPAS, EEF1A1, EEF1A2, EEF1B2, EEF1D, EEF1G, EEF2, EFNA1, EFTUD2, EIF2S1, EIF2S2, EIF2S3, EIF3A, EIF3B, EIF3C, EIF3D, EIF3E, EIF3F, EIF3G, EIF3I, EIF3J, EIF3K, EIF3M, EIF4A1,
EIF4A2, EIF4A3, EIF4G1, EIF4G2, EIF5A, ELAC2, ELAVL1, ELF1, ELF2, ELF3, EMD, EME1, EML2, EMSY, ENO1, EPAS1, EPPK1, EPRS1, EPS8, ERCC4, ERCC5, ERCC6, ERF, ERGIC1, ERICH1,
ERLIN1, ESD, ESF1, ESRRA, ESYT2, ETFA, ETS1, ETS2, ETV4, ETV5, ETV6, EVA1A, EXO1, EXOC4, EXOSC10, EXOSC9, EZR, FAF1, FAHD2A, FAM120A, FAM50A, FAM50B, FAN1, FANCD2, FANCI,
FARSA, FARSB, FASN, FBL, FDPS, FEN1, FERMT2, FGA, FGG, FH, FHL1, FHL2, FIGNL1, FKBP8, FLII, FLNA, FN1, FNBP4, FOS, FOSL2, FOXA1, FOXC1, FOXC2, FOXK2, FOXM1,
FOXP1, FOXP4, FRG1, FSBP, FSCN1, FTH1, FTSJ3, FUS, FXR1, G3BP2, G6PD, GABPA, GALE, GALK1, GANAB, GAPDH, GART, GATAD2A, GATAD2B, GBE1, GCFC2, GCN1, GDI2, GEMIN4, GEMIN5,
GFM1, GFPT1, GHITM, GLRX3, GLUL, GLYR1, GMDS, GMEB1, GMNN, GMPS, GNAI2, GNAI3, GNB1, GNB2, GNB4, GNE, GNL2, GNL3, GON4L, GPATCH4, GPD2, GSPT1, GSTM3, GSTO1, GTF2I,
GTF2IRD1, GTF2IRD2, GTF2IRD2B, GTF3C1, GTF3C2, GTF3C3, GTF3C4, GTPBP4, GTSE1, GUSBP1, H1-2, H1-4, H2AC14, H2AC19, H2AC20, H2AZ2, H2BC12, H2BC21, H2BC26, H2BC5, H3C15, H4C6, HACL2, HADHA, HADHB,
HAT1, HCFC1, HDAC1, HDAC2, HDAC4, HDAC9, HDGF, HDLBP, HEATR1, HEATR3, HELLS, HELZ, HERC4, HIBCH, HIC1, HIF1A, HIPK2, HK1, HK2, HLTF, HMBOX1, HMG20B, HMGB1, HMGN5, HNF4A,
HNRNPA0, HNRNPA2B1, HNRNPA3, HNRNPAB, HNRNPC, HNRNPCL1, HNRNPD, HNRNPDL, HNRNPF, HNRNPH1, HNRNPH3, HNRNPK, HNRNPL, HNRNPLL, HNRNPM, HNRNPR, HNRNPU, HNRNPUL1, HNRNPUL2, HOMEZ, HOXC10, HP1BP3, HRNR, HSD17B4, HSDL2,
HSF1, HSF2, HSP90AA1, HSP90AB1, HSP90B1, HSPA1B, HSPA2, HSPA4, HSPA4L, HSPA5, HSPA8, HSPA9, HSPB1, HSPD1, HSPE1, HSPH1, HTATSF1, IARS1, IARS2, IDH1, IDH3A, IDH3B, IER2, IFI16, IGBP1,
IK, IKBKE, ILF2, ILF3, IMMT, IMPA1, INA, INTS1, INTS12, INTS13, INTS3, INTS4, IPO4, IPO5, IPO7, IRF1, IRF2, IRF2BP1, IRF2BP2, IRF2BPL, IRF3, IRF7, IRS2, IRS4, ISY1,
IVD, IWS1, JUN, JUNB, JUND, JUP, KALRN, KARS1, KAT14, KCNA5, KCTD1, KCTD15, KDM1A, KDM2B, KDM3B, KDM5A, KDM5B, KDM5C, KIAA1958, KIF11, KIF16B, KIF18B, KIF22, KIF23, KIF2C,
KIF4A, KIF4B, KIFC1, KLF3, KNL1, KNOP1, KPNA1, KPNA2, KPNB1, KRI1, KRR1, KRT14, KRT17, KRT18, KRT19, KRT5, KRT8, KTN1, L2HGDH, L3MBTL2, LAMA4, LARP4, LARS1, LAS1L, LASP1,
LBR, LCMT1, LDHA, LDHB, LDHC, LEF1, LEO1, LGALS1, LIG1, LIG3, LIMS2, LIN37, LIN54, LMNA, LMNB1, LMO7, LONP1, LRIF1, LRPAP1, LRPPRC, LRRC47, LSM2, LTF, LTV1, LUC7L3,
MACROH2A1, MAF1, MAFF, MAFG, MAFK, MAGEA3, MAP2K2, MAPK14, MARCKS, MARS1, MAST2, MASTL, MAT2A, MAT2B, MATR3, MBD1, MBD4, MBIP, MBTD1, MC1R, MCAT, MCCC1, MCM2, MCM3, MCM4,
MCM5, MCM6, MCM7, MCMBP, MDC1, MDM2, MDN1, MEAF6, MECP2, MED7, MED8, MEF2A, MEF2D, MEIS1, MEMO1, METAP1, METTL13, MFAP1, MGA, MGST3, MIDEAS, MIF, MIS18BP1, MITF, MKI67,
MMS19, MMS22L, MOB1A, MOB1B, MORC2, MORC3, MORF4L2, MPHOSPH10, MPHOSPH8, MRE11, MRI1, MRPS15, MRPS2, MRPS22, MRPS5, MRPS9, MRTFA, MRTO4, MSANTD4, MSH2, MSH6, MSI2, MSL1, MSX1, MTA1,
MTA2, MTCH2, MTHFD1, MTHFD1L, MTREX, MUS81, MVP, MYB, MYBBP1A, MYBL2, MYC, MYG1, MYH9, MYL12A, MYL12B, MYL6, MYLK2, MYO1B, MYO1C, MYO1D, MYO1G, MYO6, MYOF, MYSM1, NAA15,
NAB1, NAB2, NACC1, NAF1, NANS, NAP1L1, NARS1, NASP, NAT10, NBN, NCAPD3, NCAPH, NCBP1, NCBP3, NCKAP1, NCOA2, NCOA5, NCOR1, NCOR2, NDC80, NDRG1, NDUFA10, NDUFS1, NEDD8, NELFA,
NELFCD, NFAT5, NFATC2IP, NFE2L1, NFE2L2, NFIC, NFIL3, NFKB2, NFKBIA, NFRKB, NGDN, NHP2, NIBAN2, NIPBL, NKAP, NKRF, NOB1, NOC2L, NOL6, NOL9, NOLC1, NOMO2, NONO, NOP14, NOP2,
NOP56, NOP58, NOSIP, NPAT, NPEPPS, NPLOC4, NPM1, NPM3, NR1I2, NR3C1, NR4A1, NRIP1, NSD3, NSF, NSMCE1, NSMCE2, NSRP1, NSUN2, NUCLEOLIN, NUFIP2, NUMA1, NUP107, NUP133, NUP153, NUP155,
NUP205, NUP210, NUP214, NUP88, NUP93, NUP98, NVL, NXF1, OAS3, OAT, OBI1, OCRL, OGDH, OGFOD1, OGFR, OGT, ORC2, ORC3, ORC6, OTUB1, OXCT1, P3H4, P4HB, PA2G4, PABIR2,
PABPC1, PABPC4, PAFAH1B1, PAFAH1B3, PAK1IP1, PAPSS1, PARN, PARP1, PARP4, PASD1, PATE3, PATJ, PAXBP1, PBRM1, PBXIP1, PC, PCBP1, PCBP2, PCF11, PCID2, PCNA, PCYT1A, PDCD11, PDCD4, PDCD6IP,
PDE12, PDE4D, PDHA1, PDHB, PDIA3, PDLIM5, PDS5A, PELP1, PES1, PEX1, PFAS, PFKM, PFKP, PGAM2, PGD, PGK1, PGK2, PGLS, PGM5, PHAX, PHB1, PHB2, PHC3, PHF10, PHF14,
PHF21A, PHF5A, PHF8, PHGDH, PHIP, PIAS1, PIAS2, PIAS3, PIAS4, PIGT, PIKFYVE, PITRM1, PKM, PLAA, PLAUR, PLEC, PLOD1, PLOD3, PLP2, PML, PMM2, PMPCB, PNN, PNP, POGZ,
POLA1, POLD1, POLD3, POLE3, POLR1C, POLR1G, POLR2A, POLR2B, POLR2C, POLR2H, POLR3A, POLR3B, POLR3D, POLR3E, POP1, POR, POU2F1, PPA1, PPA2, PPIA, PPIE, PPIL4, PPM1B, PPM1G, PPP1CA,
PPP1CB, PPP1CC, PPP2CA, PPP2CB, PPP2R1A, PPP2R1B, PPP2R5D, PPP4C, PRC1, PRDX1, PRDX2, PRDX4, PRIM2, PRKCD, PRKDC, PRMT1, PRMT2IP, PRMT5, PROSER1, PRP4K, PRPF18, PRPF19, PRPF3, PRPF40A, PRPF6,
PRPF8, PRPS1, PRPS2, PSAP, PSIP1, PSMA1, PSMA3, PSMA4, PSMA5, PSMB2, PSMB7, PSMC1, PSMC2, PSMC3, PSMC5, PSMC6, PSMD1, PSMD11, PSMD12, PSMD13, PSMD14, PSMD2, PSMD3, PSMD4, PSMD6,
PSMD7, PSMD8, PSME3IP1, PSMG1, PTBP1, PTBP2, PTBP3, PTCD3, PTGES2, PTGR3, PTMA, PTPRS, PUF60, PUM3, PUS1, PUS7, PWP2, PYCR1, PYCR2, PYCR3, PYGB, PYGL, QARS, QRICH1, QSER1,
QTRT2, RAB18, RAB1A, RAB2A, RABGGTB, RAC1, RACK1, RAD18, RAD21, RAD23B, RAD50, RAD51, RAD54L2, RAI1, RALY, RAN, RANBP2, RANBP3, RANBP6, RANGAP1, RARS1, RAVER1, RB1, RBBP4, RBBP5,
RBBP6, RBBP7, RBL1, RBM10, RBM12, RBM12B, RBM14, RBM15, RBM17, RBM19, RBM25, RBM26, RBM28, RBM33, RBM39, RBM4, RBM4B, RBM5, RBM6, RBM8A, RBMX, RCC1, RCC2, RCL1, RCOR1,
RCOR2, RCOR3, RDH11, RECQL, REEP5, RERE, RFC1, RFC2, RFC4, RFC5, RGPD1, RGPD3, RGPD8, RGS3, RIF1, RLF, RNF111, RNF114, RNF168, RNF169, RNF2, RNF20, RNF216, RNF4, RNF40,
RNH1, RP9, RPA1, RPAP3, RPL11, RPL15, RPL26, RPL3, RPL31, RPL4, RPL5, RPL6, RPL7, RPL7A, RPL8, RPLP0, RPLP1, RPLP2, RPN2, RPP30, RPRD1A, RPRD2, RPS10, RPS12, RPS15,
RPS16, RPS17, RPS18, RPS23, RPS27A, RPS3, RPS3A, RPS4X, RPS4Y1, RPS5, RPS6, RPS6KA4, RPS7, RPS8, RPS9, RPSA, RREB1, RRM1, RRP12, RRP15, RRP1B, RRS1, RSF1, RSL1D1, RTF1,
RUVBL1, RUVBL2, RXRB, S100A6, S100A8, S100A9, SAE1, SAFB, SAFB2, SALL1, SALL4, SAMD1, SAMHD1, SAP130, SAP18, SAP30BP, SARNP, SART1, SART3, SBDS, SBNO1, SCAF11, SCAF8, SCAMP3, SCFD1,
SCML2, SCYL2, SDHA, SDHAF2, SEC13, SEC22B, SEC23A, SEC23B, SEC24A, SEC24C, SEC31A, SEC61A1, SEH1L, SELENBP1, SEM1, SEMG1, SEMG2, SENP1, SENP2, SENP3, SENP5, SENP6, SENP7, SEPTIN9, SERBP1,
SERPINB5, SERPINB6, SERPINB8, SET, SETD1A, SETDB1, SETX, SF3A1, SF3B1, SF3B2, SF3B3, SFPQ, SFXN1, SFXN3, SH2D4A, SH3GLB1, SH3KBP1, SHMT1, SIMC1, SIN3A, SIN3B, SIX4, SKA3, SKIC8, SKIL,
SKP1, SLC15A4, SLC22A2, SLC25A11, SLC25A12, SLC25A13, SLC25A18, SLC25A3, SLC25A5, SLC25A6, SLC2A1, SLC3A2, SLC4A1AP, SLC7A5, SLF1, SLFN5, SLTM, SLU7, SLX4, SLX4IP, SLX9, SMARCA2, SMARCA4, SMARCA5, SMARCAD1,
SMARCB1, SMARCC1, SMARCC2, SMARCE1, SMC1A, SMC2, SMC3, SMC4, SMC5, SMCHD1, SMYD3, SNAPIN, SNCA, SND1, SNIP1, SNRNP200, SNRNP70, SNRPA1, SNRPB, SNRPD1, SNRPD2, SNRPD3, SNRPE, SNRPG, SNX3,
SNX9, SOBP, SON, SORD, SOX10, SOX6, SP100, SP3, SPART, SPIN1, SPIN2B, SPINDOC, SPRTN, SPTAN1, SPTBN1, SRBD1, SREBF1, SREBF2, SRM, SRP68, SRPK1, SRPRA, SRRM1, SRRM2, SRRT,
SRSF4, SSB, SSR1, SSRP1, ST13, STAG1, STAG2, STAT1, STAT3, STAT6, STIP1, STK24, STK38, STMN1, STOM, STT3B, STUB1, SUB1, SUCLA2, SUCLG1, SUCLG2, SUDS3, SUGT1, SUMO1, SUMO3,
SUMO4, SUPT16H, SUPT3H, SUPT5H, SUPT6H, SUPT7L, SUPV3L1, SUZ12, SYCP3, SYMPK, SYNCRIP, TAB2, TACO1, TADA3, TAF4, TAF9, TAGLN2, TALDO1, TANK, TARDBP, TARS1, TARS2, TASOR, TBC1D23, TBCB,
TBL3, TCERG1, TCF20, TCF7L2, TCOF1, TCP1, TDG, TDP1, TDP2, TEAD3, TEAD4, TECR, TERF2, TERF2IP, TES, TEX10, TFAP2A, TFAP2C, TFAP4, TFB1M, TFCP2, TFE3, TFIP11, TFPT, TFRC,
TGM2, THOC1, THOC2, THOC3, THOC6, THRAP3, THRB, TIAL1, TIGAR, TIMELESS, TIMM13, TIMM23, TIMM44, TIMP1, TLN1, TMOD3, TMPO, TMX1, TMX2, TNIP1, TNRC18, TOP1, TOP2A, TOP2B, TOPBP1,
TOPORS, TP53, TP53BP1, TP53BP2, TPI1, TPP2, TPR, TPT1, TPX2, TRA2A, TRA2B, TRAF1, TRAF3, TRAP1, TRERF1, TRIM24, TRIM25, TRIM26, TRIM28, TRIM33, TRIM63, TRIML2, TRIP13, TRMT1, TRMT10C,
TRMT1L, TRMT2A, TRRAP, TRUB1, TSFM, TSLIG3A, TSNAX, TSR1, TSR2, TTLL12, TUBA1A, TUBA1B, TUBA1C, TUBA4A, TUBB, TUBB2A, TUBB2B, TUBB4A, TUBB4B, TUBB6, TUBGCP2, TUFM, TUT1, TWNK, TXN,
TXNRD1, TYMP, TYMS, U2AF2, U2SURP, UBA1, UBA2, UBA5, UBA52, UBB, UBC, UBD, UBE2I, UBE2K, UBE2T, UBN2, UBP1, UBR5, UBTF, UBXN7, UCHL5, UCK2, UGDH, UHRF1, UHRF2,
UIMC1, UPF1, UQCRC1, UQCRC2, USF1, USO1, USP1, USP10, USP11, USP14, USP19, USP25, USP28, USP39, USP5, USP7, USP9X, USPL1, UTP11, UTP14A, UTP18, UTP20, UTP25, VAPA, VAPB,
VARS1, VCL, VCP, VIM, VPS26A, VPS35, VPS72, WAPL, WARS1, WDHD1, WDR12, WDR18, WDR3, WDR36, WDR43, WDR5, WDR82, WIZ, WRN, WRNIP1, XAB2, XBP1, XPC, XPNPEP1, XPO1,
XPOT, XRCC1, XRCC4, XRCC5, XRCC6, XRN2, YBX1, YEATS2, YTHDC1, YWHAB, YWHAE, YWHAG, YWHAH, YWHAQ, YWHAZ, YY1, YY1AP1, YY2, ZBED1, ZBTB1, ZBTB10, ZBTB2, ZBTB21, ZBTB25, ZBTB33,
ZBTB35, ZBTB4, ZBTB40, ZBTB5, ZBTB7A, ZBTB9, ZC3H11A, ZC3H14, ZC3HAV1, ZCCHC12, ZCCHC17, ZCCHC7, ZEB1, ZFHX3, ZFP91, ZFR, ZHX1, ZKSCAN1, ZMAT3, ZMIZ2, ZMYM1, ZMYM2, ZMYM3, ZMYM4, ZMYM5,
ZMYM6, ZMYND8, ZNF106, ZNF148, ZNF24, ZNF280C, ZNF281, ZNF282, ZNF318, ZNF326, ZNF451, ZNF496, ZNF598, ZNF644, ZNF687, ZNF746, ZNHIT6, ZNRD2, ZZZ3
